Disease: Acquired porencephaly
Species: Homo sapiens
Database: DisGeNET, all sources
UMLS: C0151860
Class: Disease or Syndrome

Score 0.1 to 0.3 (26):
COL4A1, COL4A2, ADAR, KIF1A, FGFR1, GPX4, HRAS, RBPJ, KRAS, LAMB1, NOTCH1, NRAS, SNRPB, OFD1, ZNHIT3, RNASEH2A, TREX1, SAMHD1, TCTN3, DLL4, ARHGAP31, DOCK6, IFIH1, RNASEH2B, RNASEH2C,
EOGT

Score below 0.1, mostly text-mined (8):
AR, F5, LPA, TUBA1A, TP63, ANO10, COLGALT1, IS1
